# HIPK2 (homeodomain interacting protein kinase 2)

Organism: Homo sapiens
Source: KEA3, Cheng.KSIN library
Content: kinase-substrate interactions compiled by Cheng and colleagues

Substrates (10):
CDKN1B, PML, ZBTB4, SIAH2, RUNX1, CBX4, HMGA1, TP53, CTBP1, CREB1
